GO term: alpha-1,4-glucan glucosyltransferase (UDP-glucose donor) activity
Species: Saccharomyces cerevisiae S288C
Database: Gene Ontology annotations
Description: Catalysis of the reaction: [(1->4)-alpha-D-glucosyl](n) + UDP-alpha-D-glucose = [(1->4)-alpha-D-glucosyl](n+1) + H+ + UDP.
Identifier: GO:0004373
Synonyms: glycogen (starch) synthetase activity; glyucogen (starch) synthase activity
Parent terms: is a alpha-1,4-glucan glucosyltransferase (NDP-glucose donor) activity; is a UDP-glucosyltransferase activity
Aspect: molecular function
Evidence codes: EXP inferred from experiment; IBA biological aspect of ancestor; IDA direct assay; IEA electronic annotation; IMP mutant phenotype; RCA reviewed computational analysis

Genes annotated directly (2):
- GSY1 (glycogen (starch) synthase GSY1): enables, IDA PMID:2123485; IEA; IBA; RCA (part of glycogen biosynthetic process; occurs in cytosol; has input chemical entity; has input UDP-alpha-D-glucose(2-); has output chemical entity)
- GSY2 (glycogen (starch) synthase GSY2): enables, EXP PMID:15680913; IMP PMID:1908457; IDA PMID:21835915; IEA; 2 more
